GO term: D-ribose catabolic process
Species: Candida tropicalis MYA-3404
Database: Gene Ontology annotations
Description: The chemical reactions and pathways resulting in the breakdown of D-ribose (ribo-pentose).
Identifier: GO:0019303
Synonyms: D-ribose breakdown; D-ribose catabolism; D-ribose degradation
Parent terms: is a D-ribose metabolic process; is a pentose catabolic process
Aspect: biological process
Evidence codes: IEA electronic annotation

Genes annotated directly (1):
- RBK1 (putative ribokinase): acts upstream of or within, IEA
